Organism: Rattus norvegicus
Source: miEAA, miRTarBase mature

microRNAs (2):
rno-miR-146a-5p, rno-miR-351-3p

microRNA set: Traf6
